Organism: Homo sapiens
Source: Enrichr library Azimuth 2023
Set type: marker genes of a cell type
Resource: https://azimuth.hubmapconsortium.org/

Genes (9):
- IGKC (immunoglobulin kappa constant)
- AFF3 (ALF transcription elongation factor 3)
- JCHAIN (joining chain of multimeric IgA and IgM)
- BACH2 (BACH transcriptional regulator 2)
- LINC00926 (long independently transcribed non-coding RNA 926)
- BLK (BLK proto-oncogene, Src family tyrosine kinase)
- RALGPS2 (Ral GEF with PH domain and SH3 binding motif 2)
- FCRL1 (Fc receptor like 1)
- MS4A1 (membrane spanning 4-domains A1)

Gene set: Adipose-L2-hBcell
